Organism: Mus musculus
Source: miEAA, miRPathDB GO Biological process mature

microRNAs (1):
- mmu-miR-1a-3p

microRNA set: protein insertion into membrane
